Organism: Homo sapiens
Source: miEAA, NPInter mature

microRNAs (33):
- hsa-miR-16-1-3p
- hsa-miR-5590-3p
- hsa-miR-497-3p
- hsa-miR-452-3p
- hsa-miR-4644
- hsa-miR-4676-3p
- hsa-miR-409-5p
- hsa-miR-204-3p
- hsa-miR-155-3p
- hsa-miR-195-3p
- hsa-miR-328-3p
- hsa-miR-424-5p
- hsa-miR-185-3p
- hsa-miR-33a-3p
- hsa-miR-876-5p
- hsa-miR-503-3p
- hsa-miR-129-5p
- hsa-miR-129-2-3p
- hsa-miR-382-5p
- hsa-miR-370-3p
- hsa-miR-6835-3p
- hsa-miR-211-3p
- hsa-miR-450a-1-3p
- hsa-miR-27b-3p
- hsa-miR-3167
- hsa-miR-33b-3p
- hsa-miR-299-3p
- hsa-miR-4306
- hsa-miR-330-3p
- hsa-miR-142-3p
- hsa-miR-892c-3p
- hsa-miR-7-2-3p
- hsa-miR-15b-5p

microRNA set: SCLT1
